Organism: Homo sapiens
Source: Enrichr library MAGMA Drugs and Diseases
Set type: genes mapped to variants associated with a trait
Resource: https://github.com/nybell/drugsets/tree/main/DATA/GENESETS

Genes (14):
- ABCC2 (ATP binding cassette subfamily C member 2)
- ALK (ALK receptor tyrosine kinase)
- ATIC (5-aminoimidazole-4-carboxamide ribonucleotide formyltransferase/IMP cyclohydrolase)
- DHFR (dihydrofolate reductase)
- EGFR (epidermal growth factor receptor)
- FOLR3 (folate receptor gamma)
- GART (phosphoribosylglycinamide formyltransferase, phosphoribosylglycinamide synthetase, phosphoribosylaminoimidazole synthetase)
- GGH (gamma-glutamyl hydrolase)
- KRAS (KRas proto-oncogene, GTPase)
- MTHFR (methylenetetrahydrofolate reductase)
- PTEN (phosphatase and tensin homolog)
- SLC19A1 (solute carrier family 19 member 1)
- SLC46A1 (solute carrier family 46 member 1)
- TYMS (thymidylate synthetase)

Gene list: Mesothelioma
